# Cercopithecine betaherpesvirus 5 envelope glycoprotein UL33 (gene: UL33)

Organism: Homo sapiens
Source: Enrichr library Virus-Host PPI P-HIPSTer 2020
Set type: human proteins that interact, or are predicted to interact, with a virus or viral protein
Resource: http://phipster.org/

Genes (31):
- GRB2 (growth factor receptor bound protein 2)
- RB1 (RB transcriptional corepressor 1)
- RBL2 (RB transcriptional corepressor like 2)
- UBC (ubiquitin C)
- ESR1 (estrogen receptor 1)
- CDK2 (cyclin dependent kinase 2)
- TRIM28 (tripartite motif containing 28)
- YWHAQ (tyrosine 3-monooxygenase/tryptophan 5-monooxygenase activation protein theta)
- TRIB3 (tribbles pseudokinase 3)
- SFN (stratifin)
- RAD23B (RAD23 nucleotide excision repair protein B)
- ATM (ATM serine/threonine kinase)
- STAT1 (signal transducer and activator of transcription 1)
- BRCA1 (BRCA1 DNA repair associated)
- YWHAH (tyrosine 3-monooxygenase/tryptophan 5-monooxygenase activation protein eta)
- YWHAE (tyrosine 3-monooxygenase/tryptophan 5-monooxygenase activation protein epsilon)
- BAG3 (BAG cochaperone 3)
- YWHAB (tyrosine 3-monooxygenase/tryptophan 5-monooxygenase activation protein beta)
- VARS1 (valyl-tRNA synthetase 1)
- SRC (SRC proto-oncogene, non-receptor tyrosine kinase)
- PIK3R1 (phosphoinositide-3-kinase regulatory subunit 1)
- MSN (moesin)
- STAT3 (signal transducer and activator of transcription 3)
- APP (amyloid beta precursor protein)
- YWHAZ (tyrosine 3-monooxygenase/tryptophan 5-monooxygenase activation protein zeta)
- CD8A (CD8 subunit alpha)
- YWHAG (tyrosine 3-monooxygenase/tryptophan 5-monooxygenase activation protein gamma)
- RBL1 (RB transcriptional corepressor like 1)
- CTNNB1 (catenin beta 1)
- HSPA4 (heat shock protein family A (Hsp70) member 4)
- EP300 (EP300 lysine acetyltransferase)
